Organism: Homo sapiens
Source: DSigDB
Evidence: PubChem bioassay activity

Targets (4):
- AHR (aryl hydrocarbon receptor): AhR Potency (uM) 35.6848 uM; Potency 48.5084 uM
- NR1I2 (nuclear receptor subfamily 1 group I member 2): Potency 44.6684 uM
- CYP19A1 (cytochrome P450 family 19 subfamily A member 1): Potency 54.4273 uM
- ESR1 (estrogen receptor 1): Potency 39.8107 uM

Compound: TRIADIMEFON
